Organism: Mus musculus
Source: Gene Ontology annotations
Aspect: biological process
Evidence codes: IMP mutant phenotype

Genes annotated directly (3):
- Cntn2 (contactin 2): acts upstream of or within, IMP (occurs in optic nerve; regulates astrocyte differentiation) PMID:18650339
- Qki (quaking, KH domain containing RNA binding): involved in, IMP PMID:33750804
- Epha4 (Eph receptor A4): involved in, IMP PMID:15537875

Further genes annotated to more specific terms (36):
- Ntrk3 (neurotrophic tyrosine kinase, receptor, type 3)
- Mecp2 (methyl CpG binding protein 2)
- F2 (coagulation factor II)
- Nog (noggin)
- Dll3 (delta like canonical Notch ligand 3)
- Fgfr3 (fibroblast growth factor receptor 3)
- Actr3 (ARP3 actin-related protein 3)
- Mbd1 (methyl-CpG binding domain protein 1)
- Clcf1 (cardiotrophin-like cytokine factor 1)
- Hes1 (hes family bHLH transcription factor 1)
- Notch1 (notch 1)
- Hes5 (hes family bHLH transcription factor 5)
- Gpr37l1 (G protein-coupled receptor 37-like 1)
- Kdm4a (lysine (K)-specific demethylase 4A)
- Prpf19 (pre-mRNA processing factor 19)
- Ldlr (low density lipoprotein receptor)
- Nf1 (neurofibromin 1)
- Dab1 (disabled 1)
- Il6st (interleukin 6 signal transducer)
- Ttbk1 (tau tubulin kinase 1)
- Trem2 (triggering receptor expressed on myeloid cells 2)
- Nr1d1 (nuclear receptor subfamily 1, group D, member 1)
- Mycn (Mycn proto-oncogene, bHLH transcription factor)
- Id4 (inhibitor of DNA binding 4)
- Nr2e1 (nuclear receptor subfamily 2, group E, member 1)
- Mag (myelin-associated glycoprotein)
- Bmp2 (bone morphogenetic protein 2)
- Bin1 (bridging integrator 1)
- Atf5 (activating transcription factor 5)
- Lif (leukemia inhibitory factor)
- Hmga2 (high mobility group AT-hook 2)
- Il1b (interleukin 1 beta)
- Id2 (inhibitor of DNA binding 2)
- Clec16a (C-type lectin domain family 16, member A)
- Csf1r (colony stimulating factor 1 receptor)
- Serpine2 (serine (or cysteine) peptidase inhibitor, clade E, member 2)

GO term: regulation of astrocyte differentiation
Any process that modulates the frequency, rate or extent of astrocyte differentiation.
Identifier: GO:0048710
Parent terms: is a regulation of glial cell differentiation
Regulates: regulates astrocyte differentiation
Child terms with annotated genes: positive regulation of astrocyte differentiation (16); negative regulation of astrocyte differentiation (20); regulation of astrocyte activation (6)
